# primary ovarian insufficiency 16

Organism: Rattus norvegicus
Source: Rat Genome Database disease ontology annotations
Evidence codes: ISO sequence orthology; ISS sequence or structural similarity

A primary ovarian insufficiency that is characterized by onset of amenorrhea early in the fourth decade of life, accompanied by elevated follicle-stimulating hormone levels and low estradiol levels and that has material basis in heterozygous mutation in the BNC1 gene on chromosome 15q25.

Genes annotated directly (12):
- Gdf9 (growth differentiation factor 9): ISO from ClinVar PMID:25741868
- Brip1 (BRCA1 interacting DNA helicase 1): ISO from ClinVar PMID:25741868
- Prdm9 (PR/SET domain 9): ISO from ClinVar PMID:25741868
- Bmpr2 (bone morphogenetic protein receptor type 2): ISO from ClinVar PMID:28492532
- Axl (Axl receptor tyrosine kinase): ISO from ClinVar PMID:25741868
- Figla (folliculogenesis specific bHLH transcription factor): ISO from ClinVar PMID:25741868
- Nobox (NOBOX oogenesis homeobox): ISO from ClinVar PMID:17701902
- Pgrmc1 (progesterone receptor membrane component 1): ISO from ClinVar PMID:25741868
- Bnc1 (basonuclin zinc finger protein 1): ISO from OMIM; ISO from ClinVar PMID:25741868; ISS from MouseDO
- Nr5a1 (nuclear receptor subfamily 5, group A, member 1): ISO from ClinVar PMID:17656604
- Brca2 (BRCA2, DNA repair associated): ISO from ClinVar PMID:15131399
- Ankrd31 (ankyrin repeat domain 31): ISO from ClinVar PMID:25741868

Genes annotated directly: ISO from ClinVar (11):
Msh4 Amh Fshr Sohlh1 Foxl2 Spidr Bmp15 Polr2c Smc1b Hfm1 Amhr2

Identifier: DOID:0080873
Synonyms: genetic non-acquired premature ovarian failure; POF16; premature ovarian failure 16
Parent terms: is a autosomal dominant disease; is a primary ovarian insufficiency
